Organism: Caenorhabditis elegans
Source: Gene Ontology annotations
Aspect: biological process
Evidence codes: IBA biological aspect of ancestor; IEA electronic annotation

Genes annotated directly (2):
- F36F2.1 (Actin-binding Rho-activating protein): involved in, IEA; IBA
- tag-243 (Costars domain-containing protein): involved in, IEA; IBA

GO term: positive regulation of Rho protein signal transduction
Any process that activates or increases the frequency, rate or extent of Rho protein signal transduction.
Identifier: GO:0035025
Synonyms: up regulation of Rho protein signal transduction; up-regulation of Rho protein signal transduction; upregulation of Rho protein signal transduction
Parent terms: is a regulation of Rho protein signal transduction; is a positive regulation of small GTPase mediated signal transduction
Regulates: positively regulates Rho protein signal transduction
